# paranoid schizophrenia

Organism: Xenopus tropicalis
Source: Alliance of Genome Resources disease annotations
Evidence codes: IEA electronic annotation

A schizophrenia characterized by delusions or auditory hallucinations of persecution or being plotted against without thought disorder, disorganized behavior, or affective flattening.

Associated genes (6):
- kcnn3 (potassium calcium-activated channel subfamily N member 3): implicated via orthology, IEA based on KCNN3 (Hsa)
- pax6 (paired box 6): implicated via orthology, IEA based on PAX6 (Hsa)
- hspa1l (heat shock protein family A (Hsp70) member 1 like): implicated via orthology, IEA based on HSPA1A (Hsa)
- LOC101730557 (small conductance calcium-activated potassium channel protein 3): implicated via orthology, IEA based on KCNN3 (Hsa)
- hspa1b (heat shock protein family A (Hsp70) member 1B): implicated via orthology, IEA based on HSPA1A (Hsa)
- hsp70 (heat shock 70kDa protein): implicated via orthology, IEA based on HSPA1A (Hsa)

Identifier: DOID:1229
Synonyms: chronic paranoid schizophrenia; paranoid schizophrenias; paranoid type schizophrenia; paranoid type schizophrenia subchronic state; paraphrenia - late; paraphrenic schizophrenia
Parent terms: is a schizophrenia
